OKADAIC ACID
Homo sapiens, Probes & Drugs

Targets (9):
- DUSP1 (dual specificity phosphatase 1): inhibitor
- NPY4R (neuropeptide Y receptor Y4): biochemical pActivity 8.0
- PPM1B (protein phosphatase, Mg2+/Mn2+ dependent 1B): biochemical pActivity 6.9
- PPP1CA (protein phosphatase 1 catalytic subunit alpha): inhibitor; biochemical pActivity 7.22
- PPP1CC (protein phosphatase 1 catalytic subunit gamma): biochemical pActivity 7.32
- PPP2CA (protein phosphatase 2 catalytic subunit alpha): inhibitor; biochemical pActivity 9.0
- PPP2R5A (protein phosphatase 2 regulatory subunit B'alpha): biochemical pActivity 10.15
- PTPN1 (protein tyrosine phosphatase non-receptor type 1): biochemical pActivity 7.85
- TFPI2 (tissue factor pathway inhibitor 2): biochemical pActivity 8.46
